# endosome

Organism: Homo sapiens
Source: Harmonizome dataset COMPARTMENTS Text-mining Protein Localization Evidence Scores
Set type: cellular component
Association: protein-cellular component associations from automated text-mining of biomedical literature
Measurement: association by text-mining

A membrane-bounded organelle to which materials ingested by endocytosis are delivered. (Gene Ontology, GO_0005768)

Genes (1346):
EEA1, TF, TFRC, LAMP1, TSG101, TLR9, VPS4A, NPC1, TLR7, M6PR, CTSD, HGS, TLR3, ARF6, EGFR, CHMP4A, RAB5A, IGF2R, NPC2, CD63, RAB11A, VPS35, CHMP4B, LAMP2, SNX1,
RABEP1, TGOLN2, CTSS, HLA-B, HLA-DMA, CD4, DNAH8, EPS15, TLR8, SLC11A2, LDLR, VAMP3, NSF, ATP12A, ATP4A, VPS28, STAM, PIK3C3, NEDD4, CHMP6, VPS4B, FURIN, EHD1, STX7, FCGRT,
UNC93B1, CHMP3, INS, MYD88, STX6, CTSB, CBL, MCOLN1, FTL, FTH1, LRP2, VPS25, VAMP8, PGRMC1, ARF1, CHMP2B, BACE1, MRC1, ARRB1, VPS29, CAV1, CTSL, NEDD4L, VPS36, CDKN2A,
STX16, TPCN2, ALB, SNX27, RAB4A, ANXA7, ACP3, SNX2, CD1D, VTI1B, GGA1, RIGI, CTSE, VTA1, SERPINE2, SORT1, ALS2, CHMP1A, WASHC1, USP8, CHMP5, WASH7P, CD1B, WASH6P, CLCN5,
MYO5B, TPCN1, STAM2, TLR4, SNX5, PIKFYVE, CHMP2A, RAB7A, AKT1, YKT6, INSR, NOTCH1, PIGR, SORL1, CLCN3, SLC11A1, SRC, PRNP, GGA3, TOM1, SLC9A6, NSG1, RHOB, PLIN3, APPL1,
CD81, STX8, CUBN, AQP2, SNX17, ARRB2, SNX3, ERVW-1, RUFY1, PLEK, PRKN, RAB35, ANXA2, VPS8, RAC1, TLR2, VPS45, RAC3, RAB21, MTM1, CHMP4C, NGF, PI3, FIG4, APP,
RAB43, APOE, CFTR, FLOT1, EHD3, RAB8A, SNX4, RAB11B, TICAM1, CD209, RAB11FIP1, PIK3R4, EHD4, RAB22A, UVRAG, PACS1, IFITM3, SMPD1, STAMBP, FUT3, SNF8, ASGR2, ASGR1, CD164, ERBB2,
SLC9A9, OCRL, DNM2, RAB5B, CLINT1, VPS37A, DCTN1, MTOR, PCSK9, BST2, IRF3, GGA2, VPS26A, ECE1, ARF3, ATP6V0A1, ADRB2, TOM1L1, SNX6, RAB34, TNF, RIN1, RAB1A, IRF7, STX4,
ABCA1, PSAP, CD1E, CD1C, RAB25, BECN1, TACR1, GLA, GRB2, VAC14, STAB1, RAB1B, AHRR, RUBCN, CD79A, CYTH1, VAMP4, USE1, RAB31, SNX18, KIF16B, ACAP1, TOM1L2, ANKRD27, MTMR4,
RAP2B, RAB5C, VAMP7, HLA-DRB1, OSBP, PMEL, SNAP23, AMPH, RAB2A, CDC42, GOLGA4, BCR, VAMP2, AP1M2, SAR1A, MTMR2, TOLLIP, HRAS, SLC9A5, CNPY3, VPS37C, STEAP3, GRIP1, SNX15, LITAF,
OSTM1, RAB32, CLN3, VPS54, RHOD, IFNA1, RILP, CD40, RAB6A, SGK3, VPS16, LCK, SPAST, ATP11A, IDE, ALS2CL, ZFYVE9, HFE, DCTN2, CD86, CXCR4, MYO6, CEP55, SLC9A7, SNX9,
VPS39, ATP7A, CD9, GLB1, SNX31, STARD3, SNX10, VPS26B, CPB1, VPS37B, LY75, SH3GL2, EHD2, TLR6, MITD1, TLR1, CLIP1, CHID1, ST8SIA2, RAB10, DNM1, TYRO3, SNAPIN, GIPC1, SNX12,
DAB2, PI4K2A, SNX16, ZFYVE16, B2M, RAB27A, VPS18, TYR, ATG5, SCARB2, ATG16L1, GOLPH3, LYZ, PDCD6IP, EXOC7, ICAM1, LNPEP, SPPL2A, HOOK1, CD74, NIPA1, SNX8, PRF1, TAC1, VPS33B,
TYRP1, B3GNT3, NDFIP1, VPS11, ANXA6, ZFYVE26, VIPAS39, TMEM106B, FLOT2, ANXA1, STX10, RPS6KC1, SKAP2, TBC1D5, ATP7B, SYK, MARCHF8, BDP1, CCR5, HSP90AA1, GDI2, RAB4B, EXOC6, CTSA, GOLIM4,
SPG21, LYST, CAPN7, GNL1, ALPG, SYNJ1, ALPP, ALPL, LMTK2, VPS53, CANX, STAC, SH3KBP1, GP2, CD44, USF2, HPS4, AP1M1, AP1G2, PSEN1, WWP2, ANTXR1, GPC1, TNFRSF1A, HTT,
STX12, VPS52, NGFR, RAB11FIP5, HSPA4, MCOLN3, RET, PIGA, TAT, HSP90B1, GAPVD1, CARD17P, PLEKHB2, TLR5, CSF3R, NUMB, ACAP2, BLOC1S5, VPS33A, STX5, BDNF, PROS2P, KIF13A, LRRK2, RAB11FIP4,
HSPA8, RAP2A, RAB9A, KIR3DL2, CLCN6, SAG, SLC30A4, AVP, RAB11FIP2, TIRAP, LY96, PTPN23, WAS, BDKRB2, SPART, WASHC5, EHBP1, ESR1, CPD, MARCHF2, CXCL12, MYO1B, RAB17, ATG14, IFNAR1,
ARF5, OSTC, SCAMP1, PLD2, LAMTOR4, EZR, RNF13, RAB15, FOLH1, MAL2, KCTD7, SYP, CAMP, HAS1, CDC16, SNX33, DYNC1LI1, GUSB, SNX25, PTPN1, SNAP91, AP2M1, SLC9B2, SLC9A3, INPP5B,
ABCA2, HPSE, LRSAM1, REP15, ARHGAP1, GPR143, ARAP1, MRC2, ANKFY1, SCARB1, SCAMP3, LTF, GSTM1, TBC1D10A, AP1G1, MSN, PAK1, NAPA, DENND1A, FN1, RAB36, BLOC1S3, MARCHF1, LMTK1, IFI30,
RNF11, MUC1, RHOBTB3, DECR1, SLC2A1, GM2A, DPP4, RAC2, DCT, S100A10, RNF115, UBD, LAP3, UBAP1, IL1B, CCL5, UBXN6, CTSK, SERPINA4, GYPC, ERBB3, FOLR1, SELP, LGALS3, MAL,
CTTN, TMC6, RHPN2, WNK2, CASP3, IFITM1, HOOK3, AP1S3, MICALL1, CDH1, KRAS, VAPA, MGRN1, TBK1, CALM1, GSTA2, HLA-C, SYS1, TFR2, CST7, UGCG, AVL9, ADAM10, GRIA1, WWP1,
TBC1D15, CSN1S1, CALM2, CALM3, F8A1, F8A2, LAMTOR2, VEGFA, MTMR3, HM13, CCDC62, GSTA3, BANF1, SGSM1, GSTA4, FGD6, HPS1, MSLN, GSTA1, CD59, EPN1, SLC15A4, KNG1, ICAM3, AGTR1,
TMEM59, ATP13A2, MARCHF11, MAPK3, ASAH1, GRN, CD80, PTH, DNAJC13, MET, SLC34A1, CST3, RAB27B, MNT, SNX13, MON2, IL2, DYNC1LI2, CC2D1A, TBC1D14, OCLN, LPA, LRP10, APOA1, STX17,
RAB12, SPPL3, TBC1D4, ARF4, OSBPL5, STAT3, SMPD3, SLC31A2, PLA2G1B, MIR4315-2, MIR4315-1, ULK1, PTPN11, LGMN, SH3GLB1, CD82, SQSTM1, SPRY1, SST, RNF126, SLC30A1, CHMP7, NPC1L1, TGFB1, SFTPC,
CLN6, MCOLN2, CXCR2, ACE2, TMPRSS2, EXOC3, COPE, FHIP1B, ANK1, CLEC4M, NTS, APOB, GHR, SMAD2, ARSH, ARRDC1, CLIP3, NPS, ACSL4, BLOC1S6, RAB41, ANTXR2, CD2AP, TAP1, WASHC4,
FYN, STEAP4, GZMB, TJP1, SLC35D3, MBTPS1, IL6, FCGR1A, PLD1, NCSTN, SBF2, KDR, ATG7, RAB13, ENTR1, PARP1, SDC2, CAV3, OPRM1, AGAP1, GBA1, CLDN1, IGF1, LPO, RNF167,
PGR, SYNRG, ISG15, SNAP29, RHO, ARFRP1, TP53, IL2RA, SI, TSPO, IRF5, SNX20, STX11, VAMP1, PAM, FOLR2, MYO5A, TBC1D17, ARSA, RAB38, GIT1, TNFSF10, DYNLT1, RDX, ACTN4,
MAPK1, ITSN1, PLCG1, DNM1L, RHEB, GCG, LYN, VPS41, SCAMP2, CCDC154, AP5M1, CTSH, BIN1, CLSTN1, ACP2, CEP68, SLC39A7, WIPI1, IRF6, CD55, RAB3A, PHF20, PLEKHF2, CD40LG, PTPRR,
PICK1, APOL1, AVPR2, SPPL2B, CXCL10, SMO, L1CAM, GRK2, ASPSCR1, IGF2, FCRLB, RIN2, PKN1, F2RL1, DENND3, PICALM, ATP6V0A4, RAP2C, IGHV3-30, ATP9A, EQTN, TMEM127, AGAP2, NT5E, NRAS,
NRP1, RABAC1, FGF1, OR2T33, EGOT, PTCH1, APLF, PTPRD, ABCG1, SLC31A1, IFNAR2, DYNC1H1, PACSIN2, SYT2, CLCN7, CD163, PTPN12, SYT3, CD1A, USP6NL, SLC49A3, CLCN4, ZHX2, OPTN, ABCB6,
WDFY1, RRAGC, HAP1, MRI1, TMEM192, SLC9A1, LAMTOR5, COA8, CD46, EEF2, ITGA2, CHRM4, RHOQ, CAV2, RAB33B, SLC2A12, ANKRD29, RMC1, RIN3, RASA1, FKBP15, HAMP, HMGB1, EFNA5, OSBPL9,
STX1A, SREBF2, SPRY2, ENPP7, MGAM, GNL2, CD276, MIR98, USP10, SCFD1, CCZ1B, CCZ1, RAB29, MFGE8, CD79B, WASHC3, ATP13A5, TRAF6, KIF1A, GALNT17, CASP8, TCIRG1, SGK1, STEAP1, LIN7B,
CAT, MYLIP, NDFIP2, EXOC2, CD34, MAPT, TSC2, CORO1A, AP1AR, STX3, SOAT1, VLDLR, TMEM205, CD36, RUFY2, LAMP3, ABCB1, PPT1, PFN2, OCIAD1, RABEP2, F11R, FOS, ATP6V0C, CLDN7,
HLA-G, SLC30A2, ANXA5, DENND6A, RPS27A, ATP6V0A2, PLP1, MAVS, ANPEP, FGFR1, NHERF1, NOD2, CSK, SLC39A14, FASLG, GIPC3, CLEC16A, PACS2, STARD3NL, RHBDD3, LAMTOR1, IFNB1, EVI5, APH1A, RALA,
CIITA, PLSCR1, AP1S2, SNX14, MRAS, TRAPPC10, AP1S1, ICAM5, ADCYAP1R1, TICAM2, ABCB11, APBB1, LRP6, RAB24, ALDH16A1, BRD8, FGFR2, UBB, DENND5A, TMEM184C, SPG11, NAPG, GRB14, NOD1, TBC1D9B,
SLC46A1, SCYL2, PDGFD, POMC, PPIA, SORCS3, DIAPH3, BROX, MAGEA3, HTATIP2, SPAG9, AQP11, SRRM2, ERBB4, HLA-E, TSLP, SNX30, NOX1, CD69, TNIK, CTSZ, TJAP1, JMJD7-PLA2G4B, SH2D3A, BSND,
STAR, APBA3, TMEM9, CCL3, LDLRAP1, PAFAH1B1, NLRP3, MRAP2, BORA, ANKRD50, DTX3L, HDAC6, STOM, FLNA, SLC38A2, CTSC, MX1, SORCS2, IL13RA2, UBC, AGO2, C1orf167, NLRC4, DNAJC6, CDSN,
TBPL1, IL10, UBE2H, KCNJ4, FMN1, UNC93A, HPX, KLHL1, ADAM12, HS3ST3B1, ADCY2, VGLL3, FGD1, CCR4, AAK1, BACE2, CNR1, PFN4, C11orf24, CLIC3, SOD2, ANXA3, MGAT5, CLIP2, ARSB,
ROR2, CALCRL, DGKH, CCK, BLOC1S1, VIP, CALCOCO2, MMP14, DNAH14, DNAH12, MON1A, UBA1, CNOT2, SLC30A5, TIAM1, SLC9A2, CDH2, PLA2G4E, DNPEP, AREG, EXOC5, SH3TC2, PRKCG, CBLN2, ATP10B,
PRKD1, MYO1D, IGF1R, IRS1, TRAF3, AMFR, ZFYVE19, RNF41, TG, STXBP4, CFAP70, CC2D1B, CD38, PLEKHF1, ABCA3, TSPAN9, CEACAM1, KLRK1, NLE1, RAB40C, STAT1, HLA-DQB2, STARD5, BEX5, AFTPH,
UBQLN2, ASAH2, RFFL, TMEM9B, MME, PLA2G4B, AHNAK, PSENEN, NECTIN2, PFN1, NTRK1, CLTCL1, PARD6A, INPP5A, ZDHHC8, AP5Z1, RAB20, CARMIL2, BAD, CTBP1, CPS1, PTPN21, ABI1, CARMIL1, USP46,
LRRK1, ATG13, SGMS1, SYNGR2, DGKZ, GTPBP6, FYCO1, SWAP70, MICALL2, WNK4, TGFBRAP1, VAPB, EFNA2, HSH2D, SHBG, ARL4C, PLAUR, TAMALIN, OTC, PLCD1, SFTPB, RB1CC1, UPK1A, ANGPTL7, ANXA8,
TMF1, HLA-DMB, NTSR2, GPRC5B, ABCG4, PPP1R15B, DSC3, SELENBP1, AOPEP, CDKL3, GMFG, SHOC2, SPIRE1, HYI, CBLN1, ABCA5, PTEN, COMMD1, MARCHF4, SLC20A1, PPM1M, CLEC4C, ARFGEF2, SERPIND1, F8,
PPP1R10P1, ANKS1A, KIF25, TBC1D10C, CBLN4, RAB11FIP3, TANC1, CSNK1A1, WDR44, NEK4, CBLN3, CDX1, RASSF9, REPS1, EXOC1, DAPK2, GPRASP1, PANK3, SLC15A3, CTCFL, SVIL, TM9SF4, ZDHHC1, ODAPH, NVL,
SIGLEC14, RASGEF1B, ENTPD5, SNX21, ECT2, MMGT1, IRGM, NCBP1, TBC1D3, TBC1D3F, NECAP2, ZC3HAV1, SCP2, UBE2D1, DRD3, YIPF1, LRRFIP2, ABCF3, OSBPL8, MON1B, PECR, OSBP2, SLC39A11, OSBPL3, SCAMP5,
GPR137B, NDRG4, LRIF1, H3C2, H3C7, H3C8, H3C4, H3C12, H3C11, DNAH5, CRYBA1, RAB9B, SGSM2, MYO9B, VPS13B, WASF1, LRRTM3, MC2R, SAMD9, STOML1, RGL2, CLVS1, NIPA2, CLEC9A, DPF1,
AP3B2, ATP6V1G1, HYAL3, EXPH5, HADHB, RALB, CCNI, CYB561A3, TMEM165, HERC3, KIF21A, LRRN1, PRUNE1, GIPC2, SAMD9L, ARAP2, SF3B3, PANX2, DNAH9, NCKIPSD, TRAPPC9, WDR72, PLEKHA1, STOML3, AATF,
GPR55, NBEAL2, OSBPL1A, VAMP5, DMKN, ELF3, CRHBP, GPR12, AMOTL2, UBE2N, NBR1, AKAP11, TMED7, H3C6, H3C3, H3C10, CALHM1, OR5AC2, SGMS2, ZDHHC2, NECTIN3, SMAD3, SLC36A4, MST1, KIFC2,
ACIN1, PROCR, STXBP3, GRID2, CADM2, ABCB9, SLC39A3, PPP1R8, CCDC88A, WNK1, LAMTOR3, AQP6, SLC4A4, SLC40A1, H3C1, P2RX7, LBX1, STBD1, ANKRD23, SLC4A9, IK, STAB2, UMPS, GPM6A, MUC15,
ARHGEF26, TPD52, SLCO6A1, KLRC1, SNX19, PITPNM1, ASNS, ATP2C1, ZFYVE27, AQP3, CAPNS1, SYT11, CDC42EP4, PARM1, ARL5B, EPHA2, RABGAP1, ARHGAP26, ZFYVE1, WDFY2, PPP1R10, CTSV, PCDH1, IFT81, SCGB2A1,
CYTIP, NSDHL, CIB1, GRB10, ACSL3, AMOTL1, LRRFIP1, RACK1, KLRD1, CCP110, CEMIP, HTR4, SLC5A5, LGI3, PDXK, BTNL9, MYO1E, WIPI2, RUNDC3A, ELL, DUSP3, BNIP3L, HAT1, GJA1, ZBTB14,
RCN1, CHM, MYO1C, SYT7, HSD17B1P1, PRDM1, HYAL1, FPR1, ALMS1, TRAK1, PRDX4, GRIP2, HPS3, PLPP6, KRT4, MUC12, PCDH11Y, TLK2, SMR3B, PANK2, ZBTB20, MARCHF7, PTPRA, PRLHR, KIF20A,
MARCHF9, GPR17, PCDH11X, SEMA4C, TGFBR1, POPDC1, PTPRB, CYS1, AP3B1, ADRB1, AQP4, TFEB, WHAMM, KIAA0319, RPH3A, GPC4, MALL, SLC10A1, HNRNPM, DPY30, GNPTAB, MYO1A, MUC17, YBX3, GPR3,
DNMBP, LARS1, DHDH, USP36, CPN1, APBB2, STS, AQP7, KIF3A, RARA, GLYAT, GRAP2, B4GALT6, SLC39A5, TRPM3, TMPRSS11D, PCBP1, PPP6C, OR3A1, PPP3CC, ASRGL1
